# heart valve development (GO:0003170)

Organism: Homo sapiens
Source: miEAA, GO Annotations indirect mature

microRNAs (314):
hsa-let-7a-3p, hsa-let-7a-5p, hsa-let-7b-3p, hsa-let-7b-5p, hsa-let-7c-3p, hsa-let-7c-5p, hsa-let-7d-3p, hsa-let-7d-5p, hsa-let-7e-5p, hsa-let-7f-1-3p, hsa-let-7f-2-3p, hsa-let-7f-5p, hsa-let-7g-5p, hsa-let-7i-5p, hsa-miR-1-3p, hsa-miR-101-3p, hsa-miR-101-5p, hsa-miR-103a-3p, hsa-miR-105-5p, hsa-miR-106a-5p, hsa-miR-106b-5p, hsa-miR-107, hsa-miR-10b-3p, hsa-miR-1180-3p, hsa-miR-1183,
hsa-miR-1185-1-3p, hsa-miR-1185-2-3p, hsa-miR-122-5p, hsa-miR-1227-3p, hsa-miR-124-3p, hsa-miR-1245b-3p, hsa-miR-1246, hsa-miR-1247-3p, hsa-miR-1247-5p, hsa-miR-1252-3p, hsa-miR-125b-5p, hsa-miR-1272, hsa-miR-1277-5p, hsa-miR-129-1-3p, hsa-miR-129-5p, hsa-miR-1297, hsa-miR-1323, hsa-miR-135a-5p, hsa-miR-135b-5p, hsa-miR-136-5p, hsa-miR-138-5p, hsa-miR-140-5p, hsa-miR-141-3p, hsa-miR-142-3p, hsa-miR-144-5p,
hsa-miR-145-5p, hsa-miR-148a-3p, hsa-miR-149-5p, hsa-miR-152-3p, hsa-miR-155-5p, hsa-miR-15a-5p, hsa-miR-15b-5p, hsa-miR-16-1-3p, hsa-miR-16-5p, hsa-miR-17-3p, hsa-miR-182-5p, hsa-miR-1827, hsa-miR-183-5p, hsa-miR-185-5p, hsa-miR-186-5p, hsa-miR-18a-5p, hsa-miR-190a-3p, hsa-miR-191-5p, hsa-miR-1910-5p, hsa-miR-192-5p, hsa-miR-195-5p, hsa-miR-199a-5p, hsa-miR-19a-5p, hsa-miR-19b-1-5p, hsa-miR-19b-2-5p,
hsa-miR-200a-3p, hsa-miR-200a-5p, hsa-miR-200b-3p, hsa-miR-200b-5p, hsa-miR-202-3p, hsa-miR-203a-3p, hsa-miR-203b-3p, hsa-miR-2052, hsa-miR-206, hsa-miR-20b-3p, hsa-miR-21-5p, hsa-miR-210-3p, hsa-miR-215-5p, hsa-miR-218-5p, hsa-miR-219a-5p, hsa-miR-221-3p, hsa-miR-224-5p, hsa-miR-2276-3p, hsa-miR-24-3p, hsa-miR-25-5p, hsa-miR-26a-1-3p, hsa-miR-26a-5p, hsa-miR-26b-5p, hsa-miR-27a-3p, hsa-miR-29a-3p,
hsa-miR-29a-5p, hsa-miR-29b-3p, hsa-miR-302c-5p, hsa-miR-3065-3p, hsa-miR-3065-5p, hsa-miR-3074-3p, hsa-miR-30a-3p, hsa-miR-30a-5p, hsa-miR-30b-5p, hsa-miR-30c-5p, hsa-miR-30d-3p, hsa-miR-30e-3p, hsa-miR-31-5p, hsa-miR-3120-5p, hsa-miR-3122, hsa-miR-3143, hsa-miR-3148, hsa-miR-3154, hsa-miR-3170, hsa-miR-3177-5p, hsa-miR-3178, hsa-miR-3184-5p, hsa-miR-3194-3p, hsa-miR-32-5p, hsa-miR-329-3p,
hsa-miR-331-5p, hsa-miR-335-5p, hsa-miR-338-5p, hsa-miR-33a-3p, hsa-miR-342-5p, hsa-miR-346, hsa-miR-34a-5p, hsa-miR-34c-5p, hsa-miR-3529-3p, hsa-miR-3529-5p, hsa-miR-3606-3p, hsa-miR-3609, hsa-miR-361-5p, hsa-miR-3613-3p, hsa-miR-3619-3p, hsa-miR-362-3p, hsa-miR-3659, hsa-miR-3662, hsa-miR-3689a-5p, hsa-miR-3689b-5p, hsa-miR-3689e, hsa-miR-3689f, hsa-miR-369-3p, hsa-miR-3714, hsa-miR-371a-3p,
hsa-miR-372-3p, hsa-miR-373-3p, hsa-miR-374a-5p, hsa-miR-374b-5p, hsa-miR-374c-3p, hsa-miR-377-3p, hsa-miR-379-5p, hsa-miR-383-3p, hsa-miR-3910, hsa-miR-3913-5p, hsa-miR-3924, hsa-miR-3927-3p, hsa-miR-3942-3p, hsa-miR-3944-5p, hsa-miR-409-3p, hsa-miR-409-5p, hsa-miR-410-3p, hsa-miR-423-5p, hsa-miR-425-5p, hsa-miR-4260, hsa-miR-4280, hsa-miR-4284, hsa-miR-433-3p, hsa-miR-4330, hsa-miR-4445-5p,
hsa-miR-4451, hsa-miR-4458, hsa-miR-4465, hsa-miR-4470, hsa-miR-449a, hsa-miR-449b-5p, hsa-miR-4500, hsa-miR-450a-1-3p, hsa-miR-450a-2-3p, hsa-miR-4643, hsa-miR-4650-3p, hsa-miR-4651, hsa-miR-4659a-3p, hsa-miR-4659b-3p, hsa-miR-4661-3p, hsa-miR-4664-5p, hsa-miR-4668-5p, hsa-miR-4678, hsa-miR-4679, hsa-miR-4688, hsa-miR-4690-3p, hsa-miR-4691-5p, hsa-miR-4704-3p, hsa-miR-4708-3p, hsa-miR-4709-3p,
hsa-miR-4712-5p, hsa-miR-4716-3p, hsa-miR-4761-5p, hsa-miR-4772-3p, hsa-miR-4782-3p, hsa-miR-4789-5p, hsa-miR-4793-5p, hsa-miR-4802-3p, hsa-miR-4802-5p, hsa-miR-485-5p, hsa-miR-486-3p, hsa-miR-493-3p, hsa-miR-494-3p, hsa-miR-495-3p, hsa-miR-499a-3p, hsa-miR-499b-3p, hsa-miR-5002-5p, hsa-miR-501-5p, hsa-miR-5011-5p, hsa-miR-506-3p, hsa-miR-508-3p, hsa-miR-5094, hsa-miR-5100, hsa-miR-511-3p, hsa-miR-513a-3p,
hsa-miR-513c-3p, hsa-miR-514a-3p, hsa-miR-514b-3p, hsa-miR-515-5p, hsa-miR-5196-3p, hsa-miR-519e-5p, hsa-miR-524-5p, hsa-miR-542-3p, hsa-miR-543, hsa-miR-544b, hsa-miR-545-3p, hsa-miR-548ac, hsa-miR-548ah-5p, hsa-miR-548as-3p, hsa-miR-548au-3p, hsa-miR-548bb-3p, hsa-miR-548c-3p, hsa-miR-548d-3p, hsa-miR-548h-3p, hsa-miR-548o-3p, hsa-miR-548z, hsa-miR-550b-2-5p, hsa-miR-5572, hsa-miR-5683, hsa-miR-5685,
hsa-miR-5691, hsa-miR-5692b, hsa-miR-5692c, hsa-miR-5697, hsa-miR-590-3p, hsa-miR-592, hsa-miR-6073, hsa-miR-6078, hsa-miR-608, hsa-miR-6083, hsa-miR-613, hsa-miR-615-3p, hsa-miR-616-5p, hsa-miR-625-5p, hsa-miR-6499-5p, hsa-miR-651-5p, hsa-miR-6513-5p, hsa-miR-6514-5p, hsa-miR-658, hsa-miR-661, hsa-miR-663a, hsa-miR-6737-5p, hsa-miR-6743-5p, hsa-miR-6747-5p, hsa-miR-6755-5p,
hsa-miR-6758-3p, hsa-miR-6766-3p, hsa-miR-6787-3p, hsa-miR-6792-3p, hsa-miR-6794-5p, hsa-miR-6805-3p, hsa-miR-6812-5p, hsa-miR-6819-5p, hsa-miR-6831-5p, hsa-miR-6850-3p, hsa-miR-6855-5p, hsa-miR-6873-3p, hsa-miR-6875-3p, hsa-miR-6884-3p, hsa-miR-6884-5p, hsa-miR-6890-5p, hsa-miR-7-1-3p, hsa-miR-7-2-3p, hsa-miR-7-5p, hsa-miR-7112-5p, hsa-miR-7162-3p, hsa-miR-744-5p, hsa-miR-7515, hsa-miR-769-5p, hsa-miR-770-5p,
hsa-miR-8064, hsa-miR-8485, hsa-miR-876-3p, hsa-miR-877-3p, hsa-miR-887-3p, hsa-miR-887-5p, hsa-miR-9-5p, hsa-miR-92a-3p, hsa-miR-92b-3p, hsa-miR-942-5p, hsa-miR-96-5p, hsa-miR-98-3p, hsa-miR-98-5p, hsa-miR-99b-3p
